D5 dopamine receptor binding
Rattus norvegicus, Gene Ontology annotations

Binding to a D5 dopamine receptor.

Identifier: GO:0031752
Synonyms: D1B dopamine receptor binding
Parent terms: is a dopamine receptor binding
Aspect: molecular function
Evidence codes: IBA biological aspect of ancestor; IEA electronic annotation; IPI physical interaction

Genes annotated directly (3):
- Gna12 (G protein subunit alpha 12): enables, IPI with Drd5 PMID:12623966; IBA; IEA
- Ppp1r1b (protein phosphatase 1, regulatory (inhibitor) subunit 1B): enables, IPI with Drd5 PMID:19465068
- Gna13 (G protein subunit alpha 13): enables, IPI with Drd5 PMID:12623966; IBA; IEA
